Acral lentiginous melanoma
Homo sapiens, Enrichr library Rare Diseases AutoRIF ARCHS4 Predictions

Set type: genes associated with a disease
Resource: https://amp.pharm.mssm.edu/geneshot/

Genes (200):
MYH9, LASP1, SDF4, ANKRD52, PRPF8, TFE3, GNB1, TRIP12, CHPF2, PFKFB3, KDM5C, CDC42BPB, SUPT6H, PCNX3, RNF169, PRRC2A, ZNF710, MGAT1, SZRD1, SRRM2, PSAP, NFKB1, TRAF3, PARP4, NDST1,
SUN2, USP19, MAN2B1, FBRS, LRP10, SPTBN1, TMEM127, PACSIN2, TRAPPC10, ABR, AKT1, FOSL2, CCDC71, ANXA6, FLII, ERF, NOTCH2, ARHGEF11, PNPLA6, APH1A, TRIO, ESYT2, GNS, ANAPC2, UNC93B1,
ZC3H12A, UPF1, INF2, IGF2R, DHX38, REXO1, GANAB, CAPZB, ELL, TNIP1, IL13RA1, PIM3, SQOR, USP12, RAB35, TAP1, SEC16A, TRAF1, ZFP91, EHBP1L1, PHRF1, FAM168B, OGFR, PI4K2B, KDM2A,
GNAI2, MAPKAPK2, SNX9, NFE2L1, ELF4, SP1, PPARD, SEC61A1, CTSZ, TTYH3, PPP1R9B, DNM2, TMBIM1, ABCD1, ZC3H7B, CCAR2, GRAMD1A, CIC, MPRIP, GRINA, ADAR, PLCB3, RALGDS, CMTR1, EHD1,
TOM1, ARHGEF2, KLF13, LAMP1, MINK1, NPLOC4, RAB5C, PPP6R1, STAT6, TBC1D2B, FURIN, SMG5, RAPGEF1, RNF19B, FLNA, ISY1-RAB43, MVP, TRIM25, NFKB2, ZDHHC5, CYTH1, INTS1, SOCS3, DENND5A, ATXN7L3,
B4GALT5, TNS3, HUWE1, SCAF1, TMEM63B, ARAP1, TEP1, TPCN1, UBE2Z, MED15, CLCN7, PLXNB2, MOGS, RPTOR, NUCB1, NOP9, TGOLN2, ATXN2L, CTDSP2, INPPL1, SEPTIN9, CD274, ZNFX1, GRN, MYO1E,
PBX2, TNFAIP2, WDR1, ARHGEF18, RELB, SPSB1, MYO9B, TRIP10, DOT1L, TNFRSF14, HIVEP2, ACTN4, GAK, HTT, DHX58, ACIN1, SIRPA, FAM120A, PLEKHM2, AGPAT3, TAOK2, HNRNPUL1, TLN1, PICALM, HELZ2,
HDLBP, KHNYN, RIPK1, ABCC1, SBNO2, ANXA11, SBF1, ATP1A1, PTPN1, TMEM259, VASP, EHD4, ARHGAP31, UBR4, CLPTM1, BCL3, CHMP4B, WDR81, N4BP1, BLTP2, NCOR2, ACTR2, MSC, TICAM1, XAB2
